# absent vertebrae

Organism: Mus musculus
Source: Mouse Genome Informatics, Mammalian Phenotype annotations of single-gene genotypes

missing all of the bony segments of the spinal column

Genes whose perturbation gives this phenotype (6):
- am (amputated): am/am
- Chtop (chromatin target of PRMT1): Chtop<tm1a(EUCOMM)Wtsi>/Chtop<tm1a(EUCOMM)Wtsi>
- Lrp6 (low density lipoprotein receptor-related protein 6): Lrp6<Gt(Ex187)Byg>/Lrp6<Gt(Ex187)Byg> PMID:11029008
- Msgn1 (mesogenin 1): Msgn1<tm1Wb>/Msgn1<tm1Wb> PMID:11124811
- Shh (sonic hedgehog signaling molecule): Shh<tm1Chg>/Shh<tm1Chg> PMID:8837770
- T (brachyury, T-box transcription factor T): T<c>/T<+> PMID:2658196

Identifier: MP:0000138
Synonyms: absence of vertebrae
Parent terms: is a abnormal vertebrae morphology
